TP63-19390658-HaCaT-human
Homo sapiens, Harmonizome dataset ChEA Transcription Factor Binding Site Profiles

Study: PMID:19390658
Set type: transcription factor binding site profile
Association: gene-transcription factor binding site profile associations from low-throughput or high-throughput transcription factor functional studies
Measurement: association by data aggregation

Genes (179):
ACTL6A AFF3 ALX4 ASCC3 BAZ1A BCL11A BMAL2 CAMTA1 CBY1 CCNT1 CDC73 CEBPB CHAF1A CHD4 CHD9 CHRAC1 CITED2 CLOCK CREB3L3 CTNND2 DLX1 DNM2 E2F5 ELOF1 ENO1
EOMES ERC1 ERCC8 FOXA1 FOXD2 FOXF2 FOXM1 GRIP1 GSC GTF2A1 GTF2H3 GTF2H4 GTF3C4 HAND1 HDAC6 HEXIM1 HHEX HNF4G HNRNPUL1 HOXA5 HOXC4 HOXD13 ID2 ILF2 ING4
INSM1 IRF1 IRF3 IRX6 JARID2 KAT2B KDM3A KDM4A KDM4D KMT2E LEF1 LMX1A LMX1B MAP3K13 MEIS1 MEIS2 MLLT6 MSX2 MTA2 MYOCD NCOA7 NDUFA13 NFATC4 NFIB NFIL3
NFYC NKX2-8 NKX6-1 NOCT NOTCH1 NPAS1 NR1H3 NR4A2 NR6A1 NSD2 OTX1 OTX2 PEG3 PHF6 PHF7 PKNOX2 PLAGL1 PML PMS2P3 PNN POLR2F POLR3G POU1F1 PPARD PRDM2
PRDM4 PWP1 RAB13 RAB1A RARB RB1 RERE REXO4 RNPS1 RORA RPL6 RREB1 RUNX1 SALL4 SATB2 SERTAD2 SHOX2 SIX2 SMAD7 SMAD9 SMARCA4 SMARCD2 SNAPC2 SNF8 SP1
SP110 SSB SUPT3H SUZ12 TAF11 TAF5L TAL2 TBX15 TBX2 TBX5 TCEA1 TFAP2A TGFB1I1 TIGD5 TLE6 TP53 TRPS1 TWIST1 UBR7 VGLL3 ZBTB5 ZBTB6 ZEB1 ZFP37 ZFP62
ZIC3 ZIM2 ZNF135 ZNF160 ZNF165 ZNF189 ZNF205 ZNF256 ZNF277 ZNF292 ZNF397 ZNF426 ZNF438 ZNF44 ZNF480 ZNF510 ZNF514 ZNF516 ZNF548 ZNF559 ZNF560 ZNF562 ZNF575 ZNF586 ZNF627
ZNF669 ZNF682 ZNF702P ZNF85
